Organism: Rattus norvegicus
Source: miEAA, miRWalk GO mature

microRNAs (2):
rno-miR-25-3p, rno-miR-92b-3p

microRNA set: GO0045453 bone resorption
